microtubule plus-end
Bos taurus, Gene Ontology annotations

The growing (plus) end of a microtubule. In vitro, microtubules polymerize more quickly at the plus end than at the minus end. In vivo, microtubule growth occurs only at the plus end, and the plus end switches between periods of growth and shortening, a behavior known as dynamic instability.

Identifier: GO:0035371
Synonyms: growing microtubule plus end; microtubule plus end
Parent terms: is a microtubule end
Aspect: cellular component
Evidence codes: IBA biological aspect of ancestor; IEA electronic annotation; ISS sequence or structural similarity

Genes annotated directly (6):
- CKAP5 (cytoskeleton associated protein 5): colocalizes with, IEA
- GAS2L1 (growth arrest specific 2 like 1): colocalizes with, IBA
- GAS2L2 (growth arrest specific 2 like 2): colocalizes with, IBA; IEA
- KNSTRN (kinetochore localized astrin (SPAG5) binding protein): is active in, IBA | located in, IEA
- SLAIN2 (SLAIN motif family member 2): colocalizes with, ISS; IBA
- TUBA1A (tubulin, alpha 1a): is active in, IEA

Genes annotated directly: is active in, IBA (5):
CLIP2, CLIP3, MAPRE1, MAPRE2, TBCB

Genes annotated directly: located in, IEA (5):
MAPRE3, KIF18B, SPAG5, KIF2C, NCKAP5L
